Precursor B-Cell Lymphoblastic Leukemia-Lymphoma
Homo sapiens, Harmonizome dataset CTD Gene-Disease Associations

Link: http://ctdbase.org/detail.go?type=disease&acc=MESH:D015452
Set type: disease
Association: gene-disease associations by manual literature curation
Measurement: association by literature curation

Genes (57):
MGA, ETV6, IKZF1, PAX5, STAT3, CRLF2, RUNX1, ATF7IP, TCF3, GATA3, VDR, ABCB1, GSTM1, TYMS, VCAM1, THBS1, RRM2, ABCC1, F3, TGFB1, BUB3, HIF1A, FAS, VEGFA, PLAT,
IL4, ABCG2, IFNG, CCNE1, CDKN1A, CD28, IGFBP5, PPARD, CCL2, GBP1, MUCL1, TFAP2A, RGS1, MT-CO2, RELA, NPPB, KRT8, CD8A, CCND3, NPHS1, GPX3, TNF, CASP8, CDKN1B, LMCD1,
ERBB2, NR3C1, BAX, CD14, TNFSF9, C1QA, TAFA5
